Doctor diagnosed blood clot in the lung 6152 7
Homo sapiens, Enrichr library UK Biobank GWAS v1

Set type: genes mapped to variants associated with a trait
Resource: https://www.ukbiobank.ac.uk/tag/gwas/

Genes (10):
F2, TSPAN15, F5, DPT, FGA, SERINC5, F11, SLC19A2, SURF6, PPP1R14C
